Fanconi anemia complementation group R
Danio rerio, Alliance of Genome Resources disease annotations

A Fanconi anemia that has material basis in heterozygous mutation in the RAD51 gene on chromosome 15q15.

Identifier: DOID:0111090
Synonyms: Fanconi anemia of complementation group R; FANCR
Parent terms: is a autosomal dominant disease; is a Fanconi anemia
Evidence codes: IEA electronic annotation

Associated genes (1):
- rad51 (RAD51 recombinase): implicated via orthology, IEA based on RAD51 (Hsa)
